GO term: histidine decarboxylase activity
Species: Mus musculus
Database: Gene Ontology annotations
Description: Catalysis of the reaction: L-histidine = histamine + CO2.
Identifier: GO:0004398
Parent terms: is a carboxy-lyase activity
Aspect: molecular function
Evidence codes: IBA biological aspect of ancestor; IEA electronic annotation; IMP mutant phenotype; ISO sequence orthology; TAS traceable author statement

Genes annotated directly (1):
- Hdc (histidine decarboxylase): enables, IMP PMID:11478947; TAS PMID:11781289; IEA; IBA; 1 more
